Organism: Homo sapiens
Source: Harmonizome dataset GeneRIF Biological Term Annotations
Set type: biological term
Association: gene-biological term associations from literature-supported statements describing functions of genes
Measurement: association by literature curation

Genes (8):
SIRT1 REN PPARGC1A CAMKK2 VEGFA CASP3 ESRRA FABP1

Gene set: baicalin
The glycosyloxyflavone which is the 7-O-glucuronide of baicalein. (Chemical Entities of Biological Interest Ontology, CHEBI_2981)
